GO term: abducens nucleus development
Species: Gallus gallus
Database: Gene Ontology annotations
Description: The process whose specific outcome is the progression of the abducens nucleus over time, from its formation to the mature structure.
Identifier: GO:0021742
Parent terms: is a neural nucleus development; part of pons development
Aspect: biological process
Evidence codes: IEA electronic annotation

Genes annotated directly (1):
- ATF2 (activating transcription factor 2): involved in, IEA
